# Loeys-Dietz syndrome

Organism: Homo sapiens
Source: DISEASES (Jensen lab), knowledge channel; confidence from 1 to 5

A syndrome that is characterized by increased risk of aortic aneurysm and dissection, elongated limbs, hypertelorism, bifid uvula and easy skin bruising due to mutations in TGFB3 that results in connective tissue defects.

Genes annotated directly: confidence 5, MedlinePlus (5):
SMAD3 TGFB2 TGFB3 TGFBR1 TGFBR2

Identifier: DOID:0050466
Synonyms: aortic and cerebral aneurysm with arterial tortuosity and skeletal manifestations; Loeys Dietz aortic aneurysm syndrome; Loeys Dietz syndrome, type 1A; Marfanoid disorder with craniosynostosis, type 2
Parent terms: is a autosomal dominant disease; is a Marfan syndrome; is a craniosynostosis; is a aortic aneurysm; is a Dissecting Aneurysm; is a Craniofacial Abnormalities
